# peptidoglycan transmembrane transporter activity (GO:0015647)

Organism: Mus musculus
Source: miEAA, GO Annotations indirect mature

microRNAs (2):
- mmu-miR-149-5p
- mmu-miR-24-3p
